mir18b
Homo sapiens, Harmonizome dataset GeneRIF Biological Term Annotations

microRNA 18b. microRNAs (miRNAs) are short (20-24 nt) non-coding RNAs that are involved in post-transcriptional regulation of gene expression in multicellular organisms by affecting both the stability and translation of mRNAs. miRNAs are transcribed by RNA polymerase II as part of capped and polyadenylated primary transcripts (pri-miRNAs) that can be either protein-coding or non-coding. The primary transcript is cleaved by the Drosha ribonuclease III enzyme to produce an approximately 70-nt stem-loop precursor miRNA (pre-miRNA), which is further cleaved by the cytoplasmic Dicer ribonuclease to generate the mature miRNA and antisense miRNA star (miRNA*) products. The mature miRNA is incorporated into a RNA-induced silencing complex (RISC), which recognizes target mRNAs through imperfect base pairing with the miRNA and most commonly results in translational inhibition or destabilization of the target mRNA. The RefSeq represents the predicted microRNA stem-loop. [provided by RefSeq, Sep 2009] (NCBI Entrez Gene Database, 574033)

Set type: biological term
Association: gene-biological term associations from literature-supported statements describing functions of genes
Measurement: association by literature curation

Genes (13):
CCN2, FOXN1, MIR148A, MIR152, MIR18A, MIR18B, MIR193B, MIR206, MIR302C, MIR518B, MIRLET7B, MIRLET7G, SMAD2
